Transcription factor: Hnrnpul1 (heterogeneous nuclear ribonucleoprotein U-like 1)
Species: Mus musculus
Database: TransmiR v3, ChIP-seq

Level 1: binding at a predicted promoter (1):
- mmu-mir-101c
